# X-linked common variable immunodeficiency phenotype due to SH3KBP1 deficiency

Organism: Homo sapiens
Source: Orphanet rare diseases and associated genes

Associated genes (1):
- SH3KBP1 (SH3 domain containing kinase binding protein 1): disease-causing germline mutation(s), PMID:29636373

Identifier: ORPHA:696945
Parent terms: is a Common variable immunodeficiency phenotype due to germinal monogenic mutation
